microRNA set: positive regulation of cholesterol transport (GO:0032376)
Species: Homo sapiens
Database: miEAA, GO Annotations indirect mature

microRNAs (134):
hsa-miR-1178-5p, hsa-miR-1224-3p, hsa-miR-1228-3p, hsa-miR-1234-3p, hsa-miR-1249-5p, hsa-miR-125a-3p, hsa-miR-1292-3p, hsa-miR-1321, hsa-miR-1343-5p, hsa-miR-136-5p, hsa-miR-148b-3p, hsa-miR-149-3p, hsa-miR-150-5p, hsa-miR-155-5p, hsa-miR-194-3p, hsa-miR-197-3p, hsa-miR-206, hsa-miR-216a-5p, hsa-miR-216b-5p, hsa-miR-218-5p, hsa-miR-24-3p, hsa-miR-25-5p, hsa-miR-27a-5p, hsa-miR-2909, hsa-miR-31-5p,
hsa-miR-3150a-3p, hsa-miR-3175, hsa-miR-3187-3p, hsa-miR-3202, hsa-miR-320e, hsa-miR-335-5p, hsa-miR-342-3p, hsa-miR-34b-3p, hsa-miR-3614-5p, hsa-miR-3616-3p, hsa-miR-3663-5p, hsa-miR-371a-5p, hsa-miR-371b-5p, hsa-miR-372-5p, hsa-miR-373-5p, hsa-miR-377-5p, hsa-miR-378a-5p, hsa-miR-378g, hsa-miR-3934-5p, hsa-miR-411-5p, hsa-miR-4278, hsa-miR-4284, hsa-miR-4330, hsa-miR-4435, hsa-miR-4436b-3p,
hsa-miR-4436b-5p, hsa-miR-4446-5p, hsa-miR-4495, hsa-miR-4510, hsa-miR-4524a-3p, hsa-miR-4524b-3p, hsa-miR-455-3p, hsa-miR-4632-5p, hsa-miR-4640-5p, hsa-miR-4667-5p, hsa-miR-4688, hsa-miR-4695-5p, hsa-miR-4697-3p, hsa-miR-4700-5p, hsa-miR-4701-5p, hsa-miR-4726-5p, hsa-miR-4728-5p, hsa-miR-4731-5p, hsa-miR-4739, hsa-miR-4747-5p, hsa-miR-4755-5p, hsa-miR-4756-5p, hsa-miR-5006-3p, hsa-miR-5196-5p, hsa-miR-5197-3p,
hsa-miR-548a-3p, hsa-miR-548ar-3p, hsa-miR-548az-3p, hsa-miR-548e-3p, hsa-miR-548f-3p, hsa-miR-548s, hsa-miR-564, hsa-miR-5693, hsa-miR-5694, hsa-miR-588, hsa-miR-589-3p, hsa-miR-6085, hsa-miR-6086, hsa-miR-6127, hsa-miR-6129, hsa-miR-613, hsa-miR-6130, hsa-miR-6131, hsa-miR-6133, hsa-miR-6134, hsa-miR-615-3p, hsa-miR-616-5p, hsa-miR-623, hsa-miR-640, hsa-miR-6499-3p,
hsa-miR-6500-3p, hsa-miR-6508-3p, hsa-miR-6509-3p, hsa-miR-6516-5p, hsa-miR-658, hsa-miR-665, hsa-miR-6735-5p, hsa-miR-6743-5p, hsa-miR-6763-5p, hsa-miR-6777-3p, hsa-miR-6778-3p, hsa-miR-6785-5p, hsa-miR-6789-5p, hsa-miR-6790-3p, hsa-miR-6797-5p, hsa-miR-6813-5p, hsa-miR-6821-3p, hsa-miR-6823-5p, hsa-miR-6824-5p, hsa-miR-6825-5p, hsa-miR-6832-3p, hsa-miR-6832-5p, hsa-miR-6840-3p, hsa-miR-6843-3p, hsa-miR-6848-3p,
hsa-miR-6879-5p, hsa-miR-6883-5p, hsa-miR-7-5p, hsa-miR-7107-5p, hsa-miR-764, hsa-miR-7843-5p, hsa-miR-7854-3p, hsa-miR-8089, hsa-miR-939-5p
